# HslUV protease complex

Organism: Pseudomonas aeruginosa PAO1
Source: Gene Ontology annotations
Aspect: cellular component
Evidence codes: IBA biological aspect of ancestor; IEA electronic annotation

A protein complex that possesses ATP-dependent protease activity; consists of an ATPase large subunit with homology to other ClpX family ATPases and a peptidase small subunit related to the proteasomal beta-subunits of eukaryotes. In the E. coli complex, a double ring-shaped homohexamer of HslV is capped on each side by a ring-shaped HslU homohexamer.

Genes annotated directly (3):
- clpX (ATP-dependent protease ATP-binding subunit ClpX): part of, IBA
- hslV (ATP-dependent protease peptidase subunit): part of, IEA
- hslU (ATP-dependent protease ATP-binding subunit HslU): part of, IEA; IBA

Identifier: GO:0009376
Synonyms: ClpYQ protease complex
Parent terms: is a cytosolic proteasome complex
